Organism: Homo sapiens
Source: Enrichr library Orphanet Augmented 2021
Set type: genes associated with a disease
Resource: http://www.orphadata.org/

Genes (102):
AGR2, AGR3, AKR1B10, ALDH3A1, ARHGEF16, ARL14, ASS1, ATP1B1, B3GNT3, BDKRB2, CAPN9, CARD10, CBLC, CEACAM5, CEACAM7, CEP170B, CKMT1A, CKMT1B, CLDN3, CLDN4, DAB2IP, DMBT1, EFNA1, EGFR, EHF,
ELF3, ENTPD2, ENTPD8, EPB41L1, EPB41L4B, EPCAM, EPN3, EPS8L2, EPS8L3, ERBB3, EVPL, FA2H, FERMT1, FOXQ1, FXYD3, GJB1, GJB3, GNA11, GPR39, GPRC5A, GPX2, GRB7, HR, HSD11B2, IL22RA1,
ITGB4, KIF12, KLF5, KRT19, KRT20, KRT8, LAD1, LAMA3, LURAP1L, MAL2, MICALL2, MISP, MST1R, MUC13, MUC2, MYH14, MYO5B, NGEF, NHSL3, PHGR1, PKP3, PLCD3, PLEKHA6, PLXNB1, PPP1R14D,
PRR15, PRR15L, PTPRF, PTPRH, RBBP8NL, RNF186, S100A14, S100A16, SDR16C5, SEMA3B, SFN, SH3RF2, SLC44A3, SOWAHA, SOWAHB, SOX9, TFF1, TMEM184A, TMEM238L, TMEM54, TRIM15, TRIM29, TRIM31, TSPAN1, TSPAN8,
UGT1A10, USH1C

Gene list: Marie Unna hereditary hypotrichosis ORPHA:444
